scrt (scratch)
Drosophila melanogaster, TFLink, small- and large-scale evidence

Targets (31):
7B2, 7B2-RB, Adsl, AlstR-RB, AstA-R1, beat-VII, beat-VII-RD, bma, CG12278, CG12605, CG12605-RC, CG14024, CG2875, CG6184, CG8079, Con, Gr32a, IA-2, Idua, IFT43, mRpL41, mv, PICK1, pre-mod(mdg4)-AD, rad-RB,
rdgA, REPTOR, RpS3A, SCOT, Sytbeta, unc79
